Compound: PD015273
Species: Homo sapiens
Database: Probes & Drugs

Targets (9):
- ALDH1A1 (aldehyde dehydrogenase 1 family member A1): biochemical pActivity 4.4
- GLA (galactosidase alpha): biochemical pActivity 4.9
- HPGD (15-hydroxyprostaglandin dehydrogenase): biochemical pActivity 4.65
- LMNA (lamin A/C): biochemical pActivity 4.45
- NFKB1 (nuclear factor kappa B subunit 1): biochemical pActivity 5.25
- NFO: biochemical pActivity 5.65
- NPSR1 (neuropeptide S receptor 1): biochemical pActivity 5.5
- PMP22 (peripheral myelin protein 22): biochemical pActivity 4.37
- TSHR (thyroid stimulating hormone receptor): biochemical pActivity 5.5
